glucokinase activity
Danio rerio, Gene Ontology annotations

Catalysis of the reaction: ATP + D-glucose = ADP + D-glucose-6-phosphate.

Identifier: GO:0004340
Parent terms: is a hexokinase activity
Aspect: molecular function
Evidence codes: IBA biological aspect of ancestor; IEA electronic annotation

Genes annotated directly (2):
- gck (glucokinase (hexokinase 4)): enables, IBA; IEA
- hkdc1 (hexokinase domain containing 1): enables, IBA
